# CD4-positive, alpha-beta T cell differentiation

Organism: Macaca mulatta
Source: Gene Ontology annotations
Aspect: biological process
Evidence codes: IEA electronic annotation

The process in which a relatively unspecialized T cell acquires specialized features of a mature CD4-positive, alpha-beta T cell.

Genes annotated directly (1):
- RSAD2 (radical S-adenosyl methionine domain containing 2): involved in, IEA

Further genes annotated to more specific terms (28):
ASCL2, BATF, ENTPD7, GATA3, GPR183, ICOS, ICOSLG, IL10, IL12B, IL21, IL6, IRF4, KMT2A, MEN1, MTOR, MYB, NXPE3, PDP2, PIK3R1, RORA, SEMA4A, SLAMF6, SPN, STAT4, TBK1,
TBX21, TMEM98, TOX

Identifier: GO:0043367
Synonyms: CD4-positive, alpha beta T cell differentiation; CD4-positive, alpha-beta T lymphocyte differentiation; CD4-positive, alpha-beta T-cell differentiation; CD4-positive, alpha-beta T-lymphocyte differentiation
Parent terms: is a CD4-positive, alpha-beta T cell activation; is a alpha-beta T cell differentiation
Child terms with annotated genes: CD4-positive, CD25-positive, alpha-beta regulatory T cell differentiation (1); T-helper cell differentiation (27); CD4-positive, alpha-beta T cell lineage commitment (8)
